protein import into peroxisome matrix, translocation (GO:0016561)
Homo sapiens, miEAA, GO Annotations indirect mature

microRNAs (53):
- hsa-let-7a-5p
- hsa-let-7b-5p
- hsa-let-7c-5p
- hsa-miR-106a-3p
- hsa-miR-1207-3p
- hsa-miR-1237-3p
- hsa-miR-1248
- hsa-miR-1292-3p
- hsa-miR-130a-3p
- hsa-miR-130b-3p
- hsa-miR-149-5p
- hsa-miR-15a-5p
- hsa-miR-15b-5p
- hsa-miR-16-5p
- hsa-miR-195-5p
- hsa-miR-196a-5p
- hsa-miR-197-3p
- hsa-miR-301a-3p
- hsa-miR-301b-3p
- hsa-miR-3140-5p
- hsa-miR-3157-5p
- hsa-miR-330-3p
- hsa-miR-3616-5p
- hsa-miR-3666
- hsa-miR-374c-5p
- hsa-miR-3925-3p
- hsa-miR-3929
- hsa-miR-4293
- hsa-miR-4295
- hsa-miR-4452
- hsa-miR-4478
- hsa-miR-454-3p
- hsa-miR-4540
- hsa-miR-4667-5p
- hsa-miR-4680-3p
- hsa-miR-4700-5p
- hsa-miR-4731-5p
- hsa-miR-4795-5p
- hsa-miR-515-5p
- hsa-miR-519a-3p
- hsa-miR-519b-3p
- hsa-miR-519c-3p
- hsa-miR-519e-5p
- hsa-miR-554
- hsa-miR-573
- hsa-miR-590-3p
- hsa-miR-615-3p
- hsa-miR-655-3p
- hsa-miR-6838-3p
- hsa-miR-6868-3p
- hsa-miR-766-3p
- hsa-miR-8089
- hsa-miR-937-3p
